Organism: Homo sapiens
Source: Enrichr library DepMap WG CRISPR Screens Broad CellLines 2019
Set type: genes whose CRISPR knockout reduces the fitness of a cancer cell line
Resource: https://depmap.org/

Genes (383):
PIGB, COG6, FANCM, NDUFAF1, CEP55, LUC7L2, HNRNPA2B1, ANKS6, SPTSSA, ITGB5, EGLN1, SGCE, NDUFA5, KIF18B, PTP4A2, PFAS, HIF1AN, FOXL2, DUOX2, TREML2, TADA1, TIPRL, TAF3, H1-4, AKIRIN1,
SPDYE1, PIAS1, ACD, CTDNEP1, H2BC15, DPPA5, ATXN7L3, RNF31, PDIA4, GTF2H2, NUP37, PIK3CB, PRAMEF5, CLCC1, DNAJB6, FBXW11, TRAF6, PARN, RELA, VCPIP1, PI4KB, DNAJB1, ST20, CHCHD3, PDCD6IP,
PRPF39, PALB2, FAM219A, CIT, KCTD10, NPL, MED31, RBM4, SCAF11, PAICS, AHR, ARPC2, ATP5MC1, FRG1, NDUFB7, AHSA1, WDR54, CPAMD8, CERS2, RAB4A, PLEKHN1, GATAD2A, FZR1, KHSRP, COX18,
ANKRD17, ITGAV, ALG8, TUBB2A, SLC39A10, FASN, MSL1, H2BC3, ZFR, ZNF593, TSSK4, DNAJA1, MTMR6, NDUFB9, BAG2, GOLGA8N, KDM5A, OXA1L, CTC1, CUL7, MRPL51, MTHFD1, SACK1E, EED, LEMD2,
TMEM41B, SLC38A2, GABPB1, KIFBP, TM2D2, SKIC2, NR0B2, GTPBP8, DET1, SH3PXD2A, H1-2, TUB, INTS12, QRICH1, PPCDC, COX10, ALDH18A1, SNAP29, SHE, H2AC14, RARRES2, CHD1, CCND3, CARS2, ZEB2,
C3orf38, STT3B, NGLY1, FAM110D, PPM1G, NDUFS1, POLQ, UBE2J2, MAP1LC3B, COP1, NPIPB5, ODR4, DPY30, BRD2, ZNF699, COA6, SOX6, C6orf15, UBN2, S100A11, TRNP1, ATIC, SLX1A, DPM3, GNPNAT1,
YWHAE, PDCL, GTF2F1, CAMLG, SLC22A17, SOCS3, COXFA4, TLK2, ARHGEF5, HNRNPCL1, MRPL37, CDCA3, YTHDF2, NDUFB3, CTU1, LCMT1, MAD2L1BP, H3C11, DIDO1, ZNF862, POLG, DIPK1A, YAF2, RC3H1, TRMT1,
INO80B, ELAVL1, MAP2K1, RAD1, SOX10, EP300, MGAT1, TM2D1, NPIPA5, MPHOSPH6, SAR1A, CYP4F11, DNAJB12, ACSL3, FANCF, CENPF, PRODH, ZSWIM8, TDP2, SUPT20H, LENG1, KIF2A, ZNF133, WDTC1, GPHRA,
WDR83OS, NOA1, FUS, KDSR, UQCC2, H3C1, FBXO42, SOX9, SETD1B, CEP97, DSCC1, HAX1, ARNT, PFDN4, TUBB4A, TRMT6, DPPA2, CIP2A, AHCYL1, CCNT1, BRAF, NDUFA9, GGT1, AKR7A3, GON4L,
HSPA8, MAPKAP1, SREBF1, IPPK, SOX5, KIF22, CEBPB, CNEP1R1, TYMS, ALG12, COX6A1, MAPK1, TRMT61A, PEF1, LINC02875, EMC6, MTMR9, SLC4A5, GLRX3, MCM10, USP17L5, ARHGAP11B, ESPN, CTBP2, ARHGAP11A,
DNAJC13, XRCC4, COMMD8, STN1, CTRB2, MORF4L1, ACTR3, MYD88, UBE3D, FH, PPP2R2A, KRABD1, SREK1, TFAP2C, FEM1B, TAF12, TYRO3, CYB561D1, ASNS, MRPL22, FANCG, UXS1, MRPS28, MYG1, SYNGR1,
H2BC10, TBL1XR1, GSTA2, SEPHS1, PITRM1, TUBA4A, ADAR, MDC1, GRINA, FOXRED1, RBM27, ARMC6, LST1, ABCB10, IL1R1, DENND2A, KIF20B, GEMIN2, ACLY, PSME3, CHTOP, CCNB1IP1, KMT2D, PPP1CC, FPGS,
GNB2, ZNF335, CSH2, TUBD1, H2AC18, PAXIP1, CBFB, XPOT, ADAT3, ZNF24, EIF4E2, WDR48, SLC4A7, UBE4B, SFR1, NCR2, BRD8, RFC1, KLF7, IMPA2, UMPS, PRAMEF17, MAP3K7, CCDC6, LIMS1,
NBPF15, UBIAD1, BAG6, OGFOD1, MBNL1, OR2A1, ADNP, IL1RAP, CDS2, ADSS2, CYB5B, PAGR1, MRPL24, KIF27, ZC3HC1, COQ7, FOXC2, AGBL4, KIF20A, CWC25, TADA2B, SENP1, EMC2, AGBL3, PGM3,
IDH3A, FSAF1, PIGH, GAB2, PTTG1, RBM15, ELOF1, CENPP, ELOA, KIF2C, CCP110, ADCK2, TSC22D2, MDM2, BCL6, IER3, KMT2A, MAP2K2, TRIM54, CAPN9, NDUFB2, AMD1, ASF1A, KCNJ4, TMED10,
TRIT1, TFAP4, MTRNR2L6, TMEM140, CYFIP1, SDHAF1, MEN1, LRCH4

Gene set: Hs 294T
